Organism: Pseudomonas putida KT2440
Source: iModulonDB, dataset precise321
Method: independent component analysis of an RNA expression compendium
Expression variance explained: 0.73%

Member genes:
- fdoH (PP_0490): formate dehydrogenase-O, beta subunit [Energy production and conversion]
- PP_0596: Omega-amino acid--pyruvate aminotransferase [Coenzyme transport and metabolism]
- mmsA-I (PP_0597): methylmalonate-semialdehyde dehydrogenase [Energy production and conversion]
- glpD (PP_1073): glycerol-3-phosphate dehydrogenase (aerobic) [Energy production and conversion]
- pucM (PP_4285): 5-hydroxyisourate hydrolase [Function unknown]
- puuE (PP_4286): allantoinase [Carbohydrate transport and metabolism]
- pucL (PP_4287): 2-oxo-4-hydroxy-4-carboxy-5-ureidoimidazoline decarboxylase [Function unknown]
- allA (PP_4288): ureidoglycolate lyase [Nucleotide transport and metabolism]
- PP_4289: conserved membrane protein of unknown function [Energy production and conversion]
- PP_4291: conserved exported protein of unknown function [Cell wall/membrane/envelope biogenesis]
- gcl (PP_4297): glyoxylate carboligase [Function unknown]
- PP_4309: Transporter, NCS1 nucleoside transporter family [Nucleotide transport and metabolism]
- PP_4310: putative Hydantoin racemase [Amino acid transport and metabolism]
- PP_4643: Xanthine/uracil permease family protein [Nucleotide transport and metabolism]

iModulon: GclR iModulon
Regulator: GclR
Function: C2 carbon metabolism
Category: Carbon
Overlap with the known regulon: precision 71%, recall 53%
